iModulon: SG_4 iModulon
Species: Staphylococcus aureus USA300
Database: iModulonDB, dataset staph_precise165
Function: Single gene
Category: single_gene
Method: independent component analysis of an RNA expression compendium
Expression variance explained: 0.09%

Member genes:
- USA300HOU_RS00400: hypothetical protein
- USA300HOU_RS01280: PTS galactitol transporter subunit IIB [Carbohydrate transport and metabolism]
- USA300HOU_RS15720
- USA300HOU_RS03220: hypothetical protein
- USA300HOU_RS05370: hypothetical protein
- USA300HOU_RS06600: hypothetical protein
- USA300HOU_RS07825: hypothetical protein
- USA300HOU_RS07910: helix-turn-helix domain-containing protein
- USA300HOU_RS15500: hypothetical protein
- USA300HOU_RS13275: hypothetical protein
- USA300HOU_RS15835
